# Osteosclerosis of ribs

Organism: Homo sapiens
Source: Human Phenotype Ontology gene annotations

Osteosclerosis of ribs (increased density related to increased bone mass).

Genes with this phenotype in their diseases (1):
- COL10A1 (collagen type X alpha 1 chain): Metaphyseal chondrodysplasia, Schmid type (ORPHA:174, frequent)

Identifier: HP:0006634
Synonyms: Increased bone density in ribs
Parent terms: is a Abnormal rib ossification
